# cns demyelination

Organism: Homo sapiens
Source: Harmonizome dataset HPO Gene-Disease Associations
Set type: phenotype
Association: gene-phenotype associations by mapping disease genes to disease phenotypes
Measurement: association by data aggregation

A loss of myelin from nerve fibers in the central nervous system. (Human Phenotype Ontology, HP_0007305)

Genes (40):
- NDUFS8 (NADH:ubiquinone oxidoreductase core subunit S8)
- PRPS1 (phosphoribosyl pyrophosphate synthetase 1)
- COX10 (cytochrome c oxidase assembly factor heme A:farnesyltransferase COX10)
- HTRA1 (HtrA serine peptidase 1)
- COX15 (cytochrome c oxidase assembly factor COX15)
- NDUFA9 (NADH:ubiquinone oxidoreductase subunit A9)
- CSF1R (colony stimulating factor 1 receptor)
- EIF2B1 (eukaryotic translation initiation factor 2B subunit alpha)
- PSAP (prosaposin)
- GALC (galactosylceramidase)
- ERCC6 (ERCC excision repair 6, chromatin remodeling factor)
- ERCC8 (ERCC excision repair 8, CSA ubiquitin ligase complex subunit)
- SDHA (succinate dehydrogenase complex flavoprotein subunit A)
- BCS1L (BCS1 ubiquinol-cytochrome c reductase complex chaperone)
- NDUFA2 (NADH:ubiquinone oxidoreductase subunit A2)
- NDUFAF6 (NADH:ubiquinone oxidoreductase complex assembly factor 6)
- PDYN (prodynorphin)
- FOXRED1 (FAD dependent oxidoreductase domain containing 1)
- NDUFS7 (NADH:ubiquinone oxidoreductase core subunit S7)
- NDUFA10 (NADH:ubiquinone oxidoreductase subunit A10)
- EIF2B5 (eukaryotic translation initiation factor 2B subunit epsilon)
- NDUFS4 (NADH:ubiquinone oxidoreductase subunit S4)
- NDUFAF2 (NADH:ubiquinone oxidoreductase complex assembly factor 2)
- PEX19 (peroxisomal biogenesis factor 19)
- EIF2B4 (eukaryotic translation initiation factor 2B subunit delta)
- L2HGDH (L-2-hydroxyglutarate dehydrogenase)
- LRPPRC (leucine rich pentatricopeptide repeat containing)
- NDUFS3 (NADH:ubiquinone oxidoreductase core subunit S3)
- MTTP (microsomal triglyceride transfer protein)
- EIF2B2 (eukaryotic translation initiation factor 2B subunit beta)
- MAT1A (methionine adenosyltransferase 1A)
- EIF2B3 (eukaryotic translation initiation factor 2B subunit gamma)
- ACOX1 (acyl-CoA oxidase 1)
- PDHA1 (pyruvate dehydrogenase E1 subunit alpha 1)
- SURF1 (SURF1 cytochrome c oxidase assembly factor)
- SUMF1 (sulfatase modifying factor 1)
- GFAP (glial fibrillary acidic protein)
- ALDH3A2 (aldehyde dehydrogenase 3 family member A2)
- ASPA (aspartoacylase)
- NDUFA12 (NADH:ubiquinone oxidoreductase subunit A12)

Link: http://compbio.charite.de/hpoweb/showterm?id=HP:0007305
